Transcription factor: ZNF317 (zinc finger protein 317)
Species: Homo sapiens
Database: ChEA3 tissue library, breast
Content: genes co-expressed with the factor in samples of this tissue

Co-expressed genes (299):
AMMECR1L, CORO1C, ASS1P12, SLC71A1, SMIM13, LIG4, ZNF35, G3BP2, MUL1, CSGALNACT2, MAPRE1, RNMT, KLHL18, CLP1, PANX1, OBI1, ETV5, ARHGEF18, TMED5, NRBF2, RP11-686D22.3, CRKL, ADAM17, MSN, TMED7-TICAM2,
TWNK, GORAB, IGF2BP2, NFYA, MGAT2, EXT1, HMGN4, C4orf46, MSANTD4, SRPK1, IMPA1, PLRG1, RP11-686D22.7, LL0XNC01-116E7.4, CLIC4, FAM168B, GART, FBXO30, AASDHPPT, SNRNP40, RP2, LL0XNC01-116E7.1, ZNF697, NARS1, TXNDC5,
DNAJA1, WDCP, HOXD1, NUP153, STAM, RGMB, CRY1, DCAF1, CALR, SLC35F2, GNPDA1, TVP23C-CDRT4, TNFRSF10D, MYNN, BYSL, MAPK14, ZNF699, MYBBP1A, NPM1P2, KIAA0753, PPP1R18, NOC3L, BACH1, TBC1D23, VPS26A,
ITGB1, HSPA8, CASP3, PITPNB, CUL2, RNF6, SLC7A1, KIRREL1, POLR1E, FAM3C2P, FRMD6, PRMT5, CCNJL, PSMD2, RP11-453E17.3, TMEM247, FASTKD5, AJUBA, UBA52P5, FHIP1A, RP11-74M13.6, PAFAH1B1, OSER1, YOD1, AC009237.17,
AC009238.7, ARHGAP42, CCDC82, PRNP, ZC3H12C, PLS3, PJA1, MFN2, XRCC6, ZNF227, CAP1, CRIPTOP7, H2AZP1, AATF, GOLT1B, UBQLN4P1, SPRY2, VGLL2, WASHC2C, MTMR2, ACSL4, RP11-670N15.2, ZNF569, ADORA2B, SLC47A1P1,
SIRT4, NIPA2, RNF34, SPMIP10, HAND1, RP11-357G3.1, RP4-657M3.2, RP11-468E2.6, IGHVII-30-1, ABCE1, OR1L8, KLHL15, RPL7AP65, TRMT112P7, PPP4R1, COX11P1, PSAT1, WDR48, AP000350.7, RFKP1, GEMIN2P1, EEF1DP8, DUX4L12, TBC1D3P6, AHCYP4,
ASCL5, POU5F1P2, CEACAMP3, RP11-31H15.2, OR9G9, DNAJC19P2, OR2W5, IPPKP1, RP11-64C12.9, SNX18P27, PAWRP1, GUCY2F, CSTP1, RP11-453D16.1, HSPA5, PVR, FAT1, CROCCP1, AC018641.7, SLFN12, NIFKP9, SRXN1, SMARCD1, PIK3R5, ENC1,
CTNNAL1, LYSMD3, CDRT15P1, UBASH3B, RP11-34H11.3, ABT1P1, RP11-359P18.8, TARS1, BTBD10, THAP7, LONRF3, AC092568.1, SRIP1, OR1M4P, TXNRD1, CCT8, RP11-85L21.5, OR10G3, YAP1, RPS12P27, RP11-326L9.2, PALM2AKAP2, AZIN2, RP11-368M16.5, IGLV3-30,
OR6C3, ZFYVE9P2, GS1-388B5.5, IGHVII-31-1, ZW10, ABCF2, F2RL1, ALKBH8, RP11-260A9.1, HS2ST1, ARHGAP19, ELOA, H2ACP1, RP11-677O4.4, AC084219.2, CDK2AP2P2, CD320, GGN, PRDM12, SPATA3, OR13C6P, EPHA2, SALL4P5, TWSG1, RP11-396M11.1,
CTD-2509G16.1, ANXA5, RP11-261B23.1, EMC1, SAMD8, CSNK2A1, FOXN2, DRC2, EIF4A1, OR7G1, CHCHD2P8, AL109923.1, KDM4D, ARK2N, RP11-59K5.1, FMNL2, PRRG1, RP11-314A15.2, TTI1, RP5-1025A1.2, HSP90AB1, CCKAR, E2F7, MTND1P26, MET,
ANKRD13C, RNF138, ERLIN1, ALX3, LDHB, RECQL, RP11-5P18.11, IGLCOR22-2, POGLUT2, PGBD1, CALU, RP11-467H10.1, GS1-388B5.4, BIRC2, FMO8P, AP000457.2, ATP2A2, IARS1, RP11-332G1.1, GARS1, KRTAP23-1, WASF1, BTN2A1, HCRTR1, MARK2P14,
WI2-2334D6.1, AGTPBP1, RP11-876N24.1, ABRAXAS2, PDCD11, ITGB7, LUZP1, PPP1R8, RAB8B, SPHKAP, ZNF77, RP11-438F14.10, TCEA1P4, RANBP6, TNP1, FEM1C, CDC25A, BBS12, ALS2, LRRC14, PAQR3, NPFF, SERPINB8, CH507-236L23.2
